Phenotype: larval VL3/4 motor neuron of abdominal 1 neuromere
Species: Drosophila melanogaster
Database: FlyBase phenotype annotations (phenotypic class, or the anatomical structure affected)
Description: Larval VL3/4 motor neuron with its soma in the abdominal 1 neuromere. It crosses the segment boundary and innervates musculature in the abdominal 2 segment.
Identifier: FBbt:00002217
Synonyms: A1 MN6/7-Ib; A1 RP3 MN; A1 VL3/4 MN; abdominal 1 MN6/7-Ib; abdominal 1 RP3 MN; abdominal 1 VL3/4 MN
Parent terms: is a larval VL3/4 motor neuron; is a larval abdominal 1 neuron

Genes whose perturbation gives this phenotype (1):
- Sema2a (Semaphorin 2a): Sema2a<hs.Tl> PMID:7758117
